early endosome
Saccharomyces cerevisiae S288C, Gene Ontology annotations

A membrane-bounded organelle that receives incoming material from primary endocytic vesicles that have been generated by clathrin-dependent and clathrin-independent endocytosis; vesicles fuse with the early endosome to deliver cargo for sorting into recycling or degradation pathways.

Identifier: GO:0005769
Parent terms: is a endosome
Child terms with annotated genes: early endosome membrane (14)
Aspect: cellular component
Evidence codes: IBA biological aspect of ancestor; IDA direct assay

Genes annotated directly (15):
- ALY1 (Aly1p): located in, IDA PMID:20739461
- ALY2 (Aly2p): located in, IDA PMID:20739461
- ANY1 (Any1p): is active in, IDA PMID:40047640
- APM2 (Apm2p): located in, IDA PMID:26658609
- ENT1 (epsin): located in, IDA PMID:10449404
- NHX1 (bifunctional K:H/Na:H antiporter NHX1): is active in, IBA | located in, IDA PMID:22210050
- SNX4 (Snx4p): is active in, IBA | located in, IDA PMID:17420293
- SWH1 (oxysterol-binding protein related protein SWH1): located in, IDA PMID:11408574
- TRS120 (TRAPPII-specific subunit TRS120): located in, IDA PMID:16314430
- TRS130 (transport protein particle complex II subunit TRS130): located in, IDA PMID:16314430
- VPS21 (Rab family GTPase VPS21): is active in, IBA | located in, IDA PMID:31754649
- VPS9 (guanine nucleotide exchange factor VPS9): located in, IDA PMID:31754649
- YPT10 (Rab family GTPase YPT10): is active in, IBA
- YPT52 (Rab family GTPase YPT52): is active in, IBA
- YPT53 (Rab family GTPase YPT53): is active in, IBA

Further genes annotated to more specific terms (13):
AKR1 MIL1 MON2 PEP3 PEP5 PTM1 RAV2 SNX3 TLG1 VPS16 VPS3 VPS33 VPS8
